GO term: negative regulation of developmental growth
Species: Danio rerio
Database: Gene Ontology annotations
Description: Any process that stops, prevents, or reduces the frequency, rate or extent of developmental growth.
Identifier: GO:0048640
Synonyms: down regulation of developmental growth; down-regulation of developmental growth; downregulation of developmental growth
Parent terms: is a negative regulation of growth; is a regulation of developmental growth; is a negative regulation of developmental process
Regulates: negatively regulates developmental growth
Child terms with annotated genes: negative regulation of axon extension (5); negative regulation of collateral sprouting (2)
Aspect: biological process
Evidence codes: IEA electronic annotation; IMP mutant phenotype

Genes annotated directly (2):
- igfbp2a (insulin like growth factor binding protein 2a): involved in, IMP PMID:10611375; IMP PMID:19081843; IEA
- igfbp2b (insulin like growth factor binding protein 2b): involved in, IMP PMID:19081843; IEA

Further genes annotated to more specific terms (5):
dip2ba epha4a epha4b slit3 tncb
